# protein degradation variant

Organism: Caenorhabditis elegans
Source: WormBase phenotype annotations

Variations in the chemical reactions and pathways resulting in the directed breakdown of a protein (via the destruction of its native, active configuration) compared to control.

Genes whose perturbation gives this phenotype (194):
- eat-20: (RNAi) WBPaper00040284
- unc-23: (allele) WBPaper00040284; (RNAi) WBPaper00040284
- tpxl-1: (allele) WBPaper00036384
- let-756: (allele) WBPaper00006119
- let-2: (allele) WBPaper00049933
- pdk-1: (allele) WBPaper00029116
- tsg-101: (RNAi) WBPaper00031035
- pek-1: (RNAi) WBPaper00042360
- ZK970.t1: (RNAi) WBPaper00035985
- deb-1: (RNAi) WBPaper00040652
- sqt-1: (RNAi) WBPaper00040284
- unc-116: (RNAi) WBPaper00040284
- eat-18: (RNAi) WBPaper00040284
- ubq-2: (RNAi) WBPaper00044091
- egl-43: (RNAi) WBPaper00040284
- T07D3.10: (allele) WBPaper00061892
- unc-38: (allele) WBPaper00004117
- clr-1: (allele) WBPaper00006119
- ZK970.t3: (RNAi) WBPaper00035985
- F32F2.4: (RNAi) WBPaper00040652
- nuo-6: (RNAi) WBPaper00048512
- unc-103: (RNAi) WBPaper00040284
- epg-3: (allele) WBPaper00036384
- egl-27: (RNAi) WBPaper00040284
- unc-43: (allele) WBPaper00040284
- sqt-3: (RNAi) WBPaper00040284
- zyx-1: (RNAi) WBPaper00040652
- mdt-22: (RNAi) WBPaper00035985
- rol-3: (RNAi) WBPaper00040284
- ire-1: (RNAi) WBPaper00042360
- vps-37: (RNAi) WBPaper00031035
- rpt-2: (RNAi) WBPaper00044091
- fbxb-3: (RNAi) WBPaper00046178
- T07D3.11: (allele) WBPaper00061892
- atn-1: (RNAi) WBPaper00040652
- azyx-1: (RNAi) WBPaper00040652
- itr-1: (RNAi) WBPaper00040284
- unc-47: (RNAi) WBPaper00040284
- unc-61: (RNAi) WBPaper00040284
- cdc-48.2: (allele) WBPaper00059773
- eat-16: (RNAi) WBPaper00040284
- ZK970.t2: (RNAi) WBPaper00035985
- egl-47: (RNAi) WBPaper00040284
- unc-82: (RNAi) WBPaper00040284; (RNAi) WBPaper00040652; (RNAi) WBPaper00041730
- skr-2: (RNAi) WBPaper00046178
- mek-2: (allele) WBPaper00005245; (RNAi) WBPaper00040652
- epg-4: (allele) WBPaper00036384
- gpb-2 (Guanine nucleotide-binding protein subunit beta-2): (RNAi) WBPaper00040284
- unc-87: (RNAi) WBPaper00040284
- twk-18: (allele) WBPaper00040284
- unc-94: (RNAi) WBPaper00040284
- rab-5: (RNAi) WBPaper00027612
- clpp-1: (RNAi) WBPaper00035985
- pat-2: (RNAi) WBPaper00040652
- unc-7 (Innexin;Innexin unc-7): (RNAi) WBPaper00040284
- soc-2 (Leucine-rich repeat protein soc-2): (allele) WBPaper00006119
- mbk-2: (allele) WBPaper00026975
- egl-8: (RNAi) WBPaper00040284
- gas-1: (RNAi) WBPaper00048512
- egl-23: (allele) WBPaper00040284
- ZK637.14 (putative RING finger protein ZK637.14): (RNAi) WBPaper00044091
- cha-1: (allele) WBPaper00004117
- mup-4: (RNAi) WBPaper00040284
- xbp-1: (RNAi) WBPaper00042360
- cul-1: (RNAi) WBPaper00046178
- egl-9: (allele) WBPaper00035158
- oxi-1: (RNAi) WBPaper00041777
- unc-22: (RNAi) WBPaper00040284
- unc-5: (RNAi) WBPaper00040284
- unc-122: (RNAi) WBPaper00040284
- rpn-12: (RNAi) WBPaper00032251
- klf-3: (RNAi) WBPaper00040284
- dyn-1: (RNAi) WBPaper00027612
- egl-36: (RNAi) WBPaper00040284
- eat-3: (RNAi) WBPaper00040284
- sem-5: (allele) WBPaper00006119
- unc-98: (RNAi) WBPaper00040284
- uig-1: (RNAi) WBPaper00040652
- sdc-1: (RNAi) WBPaper00040284
- egl-1: (RNAi) WBPaper00040284
- unc-17 (Vesicular acetylcholine transporter unc-17): (allele) WBPaper00004117
- unc-60: (RNAi) WBPaper00040284
- age-1: (allele) WBPaper00029116
- unc-24: (RNAi) WBPaper00040284
- epg-2: (allele) WBPaper00036384
- unc-32: (RNAi) WBPaper00040284
- hecd-1: (RNAi) WBPaper00041777
- rpn-6.1: (RNAi) WBPaper00048512
- F54B11.5: (RNAi) WBPaper00044091
- ced-9: (allele) WBPaper00040175
- aex-2: (RNAi) WBPaper00040284
- rpn-10: (allele) WBPaper00028730; (allele) WBPaper00049177; (RNAi) WBPaper00028730; 1 more
- lev-1: (allele) WBPaper00004117
- egl-30: (allele) WBPaper00040284; (RNAi) WBPaper00040284
- mpk-1: (allele) WBPaper00005245; (allele) WBPaper00041737; (RNAi) WBPaper00040652
- R12E2.17: (RNAi) WBPaper00046178
- pas-5: (RNAi) WBPaper00036238
- unc-97: (RNAi) WBPaper00040284; (RNAi) WBPaper00040652
- hrdl-1: (RNAi) WBPaper00042360
- unc-51: (RNAi) WBPaper00040284
- ina-1: (RNAi) WBPaper00040284
- aex-5: (allele) WBPaper00040284; (RNAi) WBPaper00040284
- egl-5: (RNAi) WBPaper00040284
- unc-42: (RNAi) WBPaper00040284
- rpn-9: (RNAi) WBPaper00032251
- asp-4: (RNAi) WBPaper00038519
- alg-1: (allele) WBPaper00061892
- unc-119: (RNAi) WBPaper00040284
- unc-62 (Homeobox protein unc-62): (RNAi) WBPaper00040284
- mup-2: (RNAi) WBPaper00040284
- tln-1: (RNAi) WBPaper00040652
- rpn-8: (RNAi) WBPaper00046178
- pbo-4 (Na(+)/H(+) exchanger protein 7): (RNAi) WBPaper00040284
- lin-45: (allele) WBPaper00005245
- unc-40: (RNAi) WBPaper00040284
- vab-10: (RNAi) WBPaper00040284
- asp-6: (RNAi) WBPaper00038519
- egl-15: (allele) WBPaper00006119; (RNAi) WBPaper00040284
- pat-4: (RNAi) WBPaper00040652
- ZK970.t4: (RNAi) WBPaper00035985
- akt-1 (Serine/threonine-protein kinase akt-1): (allele) WBPaper00029116
- aex-3: (RNAi) WBPaper00040284
- unc-73: (RNAi) WBPaper00040284
- unc-6: (RNAi) WBPaper00040284
- ufd-2: (RNAi) WBPaper00028730
- unc-112: (allele) WBPaper00040652; (RNAi) WBPaper00040284; (RNAi) WBPaper00040652
- egl-26: (RNAi) WBPaper00040284
- unc-77: (RNAi) WBPaper00040284
- egl-6: (RNAi) WBPaper00040284
- egl-13: (RNAi) WBPaper00040284
- lin-23: (RNAi) WBPaper00046178
- lev-10 (CUB domain-containing protein): (RNAi) WBPaper00040284
- dnj-27: (RNAi) WBPaper00042360
- egl-3: (RNAi) WBPaper00040284
- unc-59: (RNAi) WBPaper00040284
- rol-6: (RNAi) WBPaper00040284
- mir-1829.1: (RNAi) WBPaper00048512
- pat-6: (RNAi) WBPaper00040652
- ZC262.7: (RNAi) WBPaper00040284
- unc-96 (CRE-UNC-96 protein): (RNAi) WBPaper00040284
- alg-2: (allele) WBPaper00061892; (RNAi) WBPaper00061892
- unc-85: (RNAi) WBPaper00040284
- pbo-6: (RNAi) WBPaper00040284
- egl-17 (uncharacterized protein): (allele) WBPaper00006119
- dpy-2: (RNAi) WBPaper00040284
- unc-9 (Innexin;Innexin unc-9): (RNAi) WBPaper00040284
- isp-1 (Cytochrome b-c1 complex subunit Rieske, mitochondrial): (RNAi) WBPaper00048512
- unc-26: (RNAi) WBPaper00040284
- xpa-1: (allele) WBPaper00031296
- daf-2: (allele) WBPaper00029116
- cdk-1: (allele) WBPaper00026975
- ddb-1: (RNAi) WBPaper00028868
- oma-1: (allele) WBPaper00005930; (allele) WBPaper00026975
- kcnl-1: (RNAi) WBPaper00040284
- Y32F6B.8: (allele) WBPaper00035158
- zyg-11: (RNAi) WBPaper00046178
- aex-1: (RNAi) WBPaper00040284
- linc-153: (RNAi) WBPaper00026869
- alx-1: (RNAi) WBPaper00026869
- sel-1: (RNAi) WBPaper00042360
- dpy-10: (RNAi) WBPaper00040284
- exp-2: (RNAi) WBPaper00040284
- unc-46 (Lysosome-associated membrane glycoprotein 5): (RNAi) WBPaper00040284
- sel-10: (allele) WBPaper00041737; (allele) WBPaper00053760
- T14B4.19: (RNAi) WBPaper00040284
- egl-46: (RNAi) WBPaper00040284
- unc-36: (RNAi) WBPaper00040284
- chc-1: (RNAi) WBPaper00027612
- cdc-42 (Cell division control protein 42 homolog): (RNAi) WBPaper00040652
- vps-28: (RNAi) WBPaper00031035
- eat-6: (RNAi) WBPaper00040284
- egl-2: (RNAi) WBPaper00040284
- unc-78: (RNAi) WBPaper00040284
- emb-27: (RNAi) WBPaper00027612
- unc-64: (RNAi) WBPaper00040284
- cul-2: (allele) WBPaper00033119
- mir-5545: (RNAi) WBPaper00042360
- unc-105: (allele) WBPaper00040284; (allele) WBPaper00049933; (RNAi) WBPaper00049933
- ifa-3: (RNAi) WBPaper00040284
- ubq-1: (RNAi) WBPaper00044091
- daf-18: (allele) WBPaper00029116
- epg-5: (allele) WBPaper00036384
- unc-13: (allele) WBPaper00004117
- egl-4 (cGMP-dependent protein kinase;cGMP-dependent protein kinase egl-4): (RNAi) WBPaper00040284
- unc-120: (RNAi) WBPaper00040284
- let-60: (allele) WBPaper00005245; (allele) WBPaper00006119
- unc-52: (allele) WBPaper00040284; (allele) WBPaper00040652; (RNAi) WBPaper00040284; 1 more
- unc-29: (allele) WBPaper00004117
- mks-6: (allele) WBPaper00031296
- pat-3: (RNAi) WBPaper00040652
- egl-38: (RNAi) WBPaper00040284
- mvb-12: (RNAi) WBPaper00031035
- rpn-11: (RNAi) WBPaper00048512
- maph-1.1: (RNAi) WBPaper00040284

Identifier: WBPhenotype:0001645
Parent terms: is a protein metabolism variant
